Relations of Homo sapiens THUMPD3 in MSigDB transcription factor motif sets, through Pathway Commons

THUMPD3 has its expression controlled by ELK1.